Organism: Homo sapiens
Source: Gene Ontology annotations
Aspect: biological process
Evidence codes: IBA biological aspect of ancestor; IDA direct assay; IEA electronic annotation; IMP mutant phenotype; ISS sequence or structural similarity; NAS non-traceable author statement

Genes annotated directly (24):
- YTHDF3 (YTH N6-methyladenosine RNA binding protein F3): involved in, IDA PMID:28106076
- HABP4 (hyaluronan binding protein 4): involved in, IMP PMID:21771594; IBA
- BOLL (boule RNA binding protein): involved in, IDA PMID:16001084; IBA
- DAZ4 (deleted in azoospermia 4): involved in, IBA
- DAZL (deleted in azoospermia like): involved in, IDA PMID:16001084; IBA
- DAZ3 (deleted in azoospermia 3): involved in, IBA
- CCL5 (C-C motif chemokine ligand 5): involved in, NAS PMID:18337562
- YTHDF1 (YTH N6-methyladenosine RNA binding protein F1): involved in, IDA PMID:26046440
- PRRC2B (proline rich coiled-coil 2B): involved in, IMP PMID:37125639
- KHDRBS1 (KH RNA binding domain containing, signal transduction associated 1): involved in, IDA PMID:21613532
- DDX3X (DEAD-box helicase 3 X-linked): involved in, IMP PMID:20837705
- EIF2B5 (eukaryotic translation initiation factor 2B subunit epsilon): involved in, IDA PMID:29599213; ISS
- RPS6KB2 (ribosomal protein S6 kinase B2): involved in, IMP PMID:16763566; IDA PMID:29750193; IEA
- EIF2B1 (eukaryotic translation initiation factor 2B subunit alpha): involved in, IDA PMID:29599213
- MTOR (mechanistic target of rapamycin kinase): involved in, IDA PMID:22578813; IDA (part of cellular response to nutrient levels; part of TORC1 signaling) PMID:29750193
- UHMK1 (U2AF homology motif kinase 1): involved in, ISS; IBA; IEA
- DAZ1 (deleted in azoospermia 1): involved in, IDA PMID:16001084; IBA
- EIF2B4 (eukaryotic translation initiation factor 2B subunit delta): involved in, IDA PMID:29599213
- EIF2B2 (eukaryotic translation initiation factor 2B subunit beta): involved in, IDA PMID:29599213
- EIF2B3 (eukaryotic translation initiation factor 2B subunit gamma): involved in, IDA PMID:29599213
- RPS6KB1 (ribosomal protein S6 kinase B1): involved in, IMP PMID:16763566; IDA PMID:1922062; IEA
- DHX29 (DExH-box helicase 29): involved in, IEA
- DAZ2 (deleted in azoospermia 2): involved in, IBA
- LARP1 (La ribonucleoprotein 1, translational regulator): involved in, IMP PMID:29244122

Shown not to apply (3):
- YTHDF1 : involved in, IDA PMID:32492408
- YTHDF3 : involved in, IDA PMID:32492408
- YTHDF2 (YTH N6-methyladenosine RNA binding protein F2)

Complexes and other annotated entities (1):
- Eukaryotic translation initiation factor 2B complex: involved in, IDA PMID:29599213

Further genes annotated to more specific terms (9):
SH3BGRL DNAJC3 AKT2 PKP1 YTHDF2 EIF2AK4 METTL3 PPP1R15A NCK1

GO term: positive regulation of translational initiation
Any process that activates or increases the frequency, rate or extent of translational initiation.
Identifier: GO:0045948
Synonyms: up regulation of translational initiation; up-regulation of translational initiation; upregulation of translational initiation
Parent terms: is a regulation of translational initiation; is a positive regulation of translation
Regulates: positively regulates translational initiation
Child terms with annotated genes: positive regulation of translational initiation in response to stress (3); positive regulation of cytoplasmic translational initiation (7)
